microRNA set: positive regulation of receptor internalization (GO:0002092)
Species: Homo sapiens
Database: miEAA, GO Annotations indirect mature

microRNAs (341):
hsa-let-7a-3p hsa-let-7b-3p hsa-let-7f-1-3p hsa-miR-1-3p hsa-miR-1-5p hsa-miR-100-3p hsa-miR-101-3p hsa-miR-101-5p hsa-miR-103a-3p hsa-miR-106a-5p hsa-miR-106b-5p hsa-miR-107 hsa-miR-1182 hsa-miR-1208 hsa-miR-1225-3p hsa-miR-1233-3p hsa-miR-124-3p hsa-miR-1249-5p hsa-miR-1252-3p hsa-miR-1256 hsa-miR-125a-3p hsa-miR-125a-5p hsa-miR-126-3p hsa-miR-126-5p hsa-miR-1260b
hsa-miR-1277-5p hsa-miR-128-1-5p hsa-miR-128-3p hsa-miR-1283 hsa-miR-129-5p hsa-miR-1293 hsa-miR-1295b-5p hsa-miR-1296-3p hsa-miR-1301-3p hsa-miR-1302 hsa-miR-1303 hsa-miR-1304-3p hsa-miR-1304-5p hsa-miR-130b-3p hsa-miR-132-3p hsa-miR-133a-3p hsa-miR-134-5p hsa-miR-1343-5p hsa-miR-140-5p hsa-miR-141-5p hsa-miR-145-5p hsa-miR-146b-5p hsa-miR-1470 hsa-miR-147a hsa-miR-148b-3p
hsa-miR-149-5p hsa-miR-150-5p hsa-miR-155-5p hsa-miR-15a-5p hsa-miR-15b-5p hsa-miR-16-1-3p hsa-miR-16-5p hsa-miR-17-3p hsa-miR-17-5p hsa-miR-181a-5p hsa-miR-181b-5p hsa-miR-181c-5p hsa-miR-181d-5p hsa-miR-1827 hsa-miR-185-5p hsa-miR-186-5p hsa-miR-18a-5p hsa-miR-18b-5p hsa-miR-1912-3p hsa-miR-1914-3p hsa-miR-1915-3p hsa-miR-192-5p hsa-miR-193a-5p hsa-miR-194-3p hsa-miR-195-5p
hsa-miR-199a-3p hsa-miR-199a-5p hsa-miR-200b-3p hsa-miR-200c-3p hsa-miR-203a-3p hsa-miR-203a-5p hsa-miR-205-3p hsa-miR-205-5p hsa-miR-206 hsa-miR-20a-5p hsa-miR-20b-5p hsa-miR-21-5p hsa-miR-2115-5p hsa-miR-215-5p hsa-miR-218-5p hsa-miR-221-3p hsa-miR-222-3p hsa-miR-223-5p hsa-miR-2276-5p hsa-miR-2467-5p hsa-miR-26b-5p hsa-miR-27a-5p hsa-miR-296-5p hsa-miR-297 hsa-miR-299-3p
hsa-miR-29a-3p hsa-miR-29b-3p hsa-miR-29c-3p hsa-miR-300 hsa-miR-302d-3p hsa-miR-3065-5p hsa-miR-31-5p hsa-miR-3126-5p hsa-miR-3140-3p hsa-miR-3150a-3p hsa-miR-3159 hsa-miR-3163 hsa-miR-3174 hsa-miR-3175 hsa-miR-3184-5p hsa-miR-3188 hsa-miR-3202 hsa-miR-320a-3p hsa-miR-329-3p hsa-miR-329-5p hsa-miR-330-3p hsa-miR-330-5p hsa-miR-331-5p hsa-miR-335-5p hsa-miR-34a-5p
hsa-miR-34b-3p hsa-miR-361-3p hsa-miR-361-5p hsa-miR-3612 hsa-miR-3618 hsa-miR-362-3p hsa-miR-363-5p hsa-miR-3646 hsa-miR-3662 hsa-miR-367-5p hsa-miR-3679-3p hsa-miR-3686 hsa-miR-369-3p hsa-miR-372-3p hsa-miR-373-3p hsa-miR-374a-5p hsa-miR-374b-3p hsa-miR-374b-5p hsa-miR-375-3p hsa-miR-377-5p hsa-miR-378a-3p hsa-miR-381-3p hsa-miR-383-5p hsa-miR-3912-5p hsa-miR-3913-3p
hsa-miR-3924 hsa-miR-3934-5p hsa-miR-3941 hsa-miR-3943 hsa-miR-3944-5p hsa-miR-3975 hsa-miR-3976 hsa-miR-410-3p hsa-miR-423-3p hsa-miR-423-5p hsa-miR-424-5p hsa-miR-4263 hsa-miR-4271 hsa-miR-429 hsa-miR-4298 hsa-miR-4423-5p hsa-miR-4433a-3p hsa-miR-4438 hsa-miR-4446-3p hsa-miR-4446-5p hsa-miR-4450 hsa-miR-4469 hsa-miR-4483 hsa-miR-4497 hsa-miR-4517
hsa-miR-451b hsa-miR-4524a-5p hsa-miR-4524b-5p hsa-miR-455-5p hsa-miR-4640-3p hsa-miR-4645-3p hsa-miR-4649-3p hsa-miR-4652-3p hsa-miR-4656 hsa-miR-4659a-3p hsa-miR-4659b-3p hsa-miR-4660 hsa-miR-4666a-3p hsa-miR-4667-3p hsa-miR-4667-5p hsa-miR-4678 hsa-miR-4695-5p hsa-miR-4700-5p hsa-miR-4704-5p hsa-miR-4710 hsa-miR-4719 hsa-miR-4720-3p hsa-miR-4721 hsa-miR-4722-5p hsa-miR-4725-3p
hsa-miR-4735-3p hsa-miR-4735-5p hsa-miR-4742-3p hsa-miR-4743-3p hsa-miR-4747-5p hsa-miR-4761-5p hsa-miR-4763-5p hsa-miR-4778-3p hsa-miR-4779 hsa-miR-4789-5p hsa-miR-4802-5p hsa-miR-4804-3p hsa-miR-483-5p hsa-miR-485-5p hsa-miR-487a-3p hsa-miR-487b-3p hsa-miR-491-5p hsa-miR-493-5p hsa-miR-495-3p hsa-miR-497-5p hsa-miR-500b-3p hsa-miR-503-5p hsa-miR-504-5p hsa-miR-5047 hsa-miR-511-3p
hsa-miR-5193 hsa-miR-5194 hsa-miR-5196-5p hsa-miR-520g-3p hsa-miR-520h hsa-miR-525-3p hsa-miR-5586-3p hsa-miR-567 hsa-miR-568 hsa-miR-5682 hsa-miR-5688 hsa-miR-5690 hsa-miR-5692a hsa-miR-5692b hsa-miR-5692c hsa-miR-5694 hsa-miR-574-5p hsa-miR-576-5p hsa-miR-598-5p hsa-miR-603 hsa-miR-605-3p hsa-miR-6077 hsa-miR-6086 hsa-miR-6126 hsa-miR-615-3p
hsa-miR-619-5p hsa-miR-627-3p hsa-miR-630 hsa-miR-636 hsa-miR-642a-5p hsa-miR-646 hsa-miR-650 hsa-miR-6501-5p hsa-miR-6504-3p hsa-miR-6515-5p hsa-miR-655-3p hsa-miR-655-5p hsa-miR-660-3p hsa-miR-665 hsa-miR-670-5p hsa-miR-6734-5p hsa-miR-6738-5p hsa-miR-6740-5p hsa-miR-6745 hsa-miR-6748-5p hsa-miR-6756-5p hsa-miR-6758-5p hsa-miR-6759-5p hsa-miR-6760-3p hsa-miR-6761-5p
hsa-miR-6763-5p hsa-miR-6764-5p hsa-miR-6765-5p hsa-miR-6766-5p hsa-miR-6769a-5p hsa-miR-6769b-5p hsa-miR-6778-3p hsa-miR-6779-3p hsa-miR-6779-5p hsa-miR-6780b-5p hsa-miR-6783-5p hsa-miR-6793-5p hsa-miR-6797-5p hsa-miR-6804-5p hsa-miR-6807-5p hsa-miR-6808-5p hsa-miR-6814-5p hsa-miR-6825-5p hsa-miR-6838-5p hsa-miR-6840-3p hsa-miR-6852-5p hsa-miR-6856-5p hsa-miR-6857-5p hsa-miR-6859-3p hsa-miR-6864-5p
hsa-miR-6867-5p hsa-miR-6870-3p hsa-miR-6871-3p hsa-miR-6873-5p hsa-miR-6875-5p hsa-miR-6882-5p hsa-miR-6884-5p hsa-miR-6887-3p hsa-miR-6890-3p hsa-miR-6892-3p hsa-miR-6893-5p hsa-miR-6894-3p hsa-miR-6894-5p hsa-miR-7-1-3p hsa-miR-7-2-3p hsa-miR-7106-5p hsa-miR-7107-5p hsa-miR-7108-3p hsa-miR-7151-3p hsa-miR-718 hsa-miR-744-3p hsa-miR-7515 hsa-miR-759 hsa-miR-764 hsa-miR-765
hsa-miR-7845-5p hsa-miR-7851-3p hsa-miR-8089 hsa-miR-8485 hsa-miR-9-5p hsa-miR-92a-2-5p hsa-miR-92a-3p hsa-miR-93-5p hsa-miR-939-5p hsa-miR-940 hsa-miR-942-3p hsa-miR-942-5p hsa-miR-95-5p hsa-miR-9500 hsa-miR-98-3p hsa-miR-98-5p
